Organism: Homo sapiens
Source: Harmonizome dataset Klijn et al., Nat. Biotechnol., 2015 Cell Line Gene Mutation Profiles
Set type: cell line
Association: gene-cell line associations by mutation of gene in cell line
Measurement: single nucleotide polymorphism by microarray

Genes (135):
- ACO1 (aconitase 1)
- ADGRL3 (adhesion G protein-coupled receptor L3)
- AKAP12 (A-kinase anchoring protein 12)
- ANKRD52 (ankyrin repeat domain 52)
- AP3B2 (adaptor related protein complex 3 subunit beta 2)
- AQR (aquarius intron-binding spliceosomal factor)
- ARHGAP1 (Rho GTPase activating protein 1)
- ARID4A (AT-rich interaction domain 4A)
- ASCC2 (activating signal cointegrator 1 complex subunit 2)
- ASPM (assembly factor for spindle microtubules)
- ASXL1 (ASXL transcriptional regulator 1)
- ATRNL1 (attractin like 1)
- BCOR (BCL6 corepressor)
- BECN1 (beclin 1)
- BRME1 (break repair meiotic recombinase recruitment factor 1)
- BTBD7 (BTB domain containing 7)
- C22orf23 (chromosome 22 open reading frame 23)
- CALD1 (caldesmon 1)
- CARS1 (cysteinyl-tRNA synthetase 1)
- CDC23 (cell division cycle 23)
- CDK5RAP2 (CDK5 regulatory subunit associated protein 2)
- CMTR1 (cap methyltransferase 1)
- CNOT1 (CCR4-NOT transcription complex subunit 1)
- CTNNB1 (catenin beta 1)
- CTTN (cortactin)
- CUBN (cubilin)
- CYRIB (CYFIP related Rac1 interactor B)
- DIAPH1 (diaphanous related formin 1)
- DLGAP1 (DLG associated protein 1)
- DLL3 (delta like canonical Notch ligand 3)
- DST (dystonin)
- E2F7 (E2F transcription factor 7)
- EIF3H (eukaryotic translation initiation factor 3 subunit H)
- ELFN1 (extracellular leucine rich repeat and fibronectin type III domain containing 1)
- F8 (coagulation factor VIII)
- FARSB (phenylalanyl-tRNA synthetase subunit beta)
- FBN3 (fibrillin 3)
- FHIP2A (FHF complex subunit HOOK interacting protein 2A)
- FPGT (fucose-1-phosphate guanylyltransferase)
- FZD6 (frizzled class receptor 6)
- HECTD2 (HECT domain E3 ubiquitin protein ligase 2)
- HECTD4 (HECT domain E3 ubiquitin protein ligase 4)
- HELZ2 (helicase with zinc finger 2)
- HNRNPH1 (heterogeneous nuclear ribonucleoprotein H1)
- IARS2 (isoleucyl-tRNA synthetase 2, mitochondrial)
- IFT20 (intraflagellar transport 20)
- IKBKG (inhibitor of nuclear factor kappa B kinase regulatory subunit gamma)
- INSR (insulin receptor)
- IREB2 (iron responsive element binding protein 2)
- KCNQ5 (potassium voltage-gated channel subfamily Q member 5)
- KDM4C (lysine demethylase 4C)
- KIF14 (kinesin family member 14)
- KLF13 (KLF transcription factor 13)
- KLRC1 (killer cell lectin like receptor C1)
- KRAS (KRas proto-oncogene, GTPase)
- LIG1 (DNA ligase 1)
- LMNB2 (lamin B2)
- LPIN3 (lipin 3)
- MAGI1 (membrane associated guanylate kinase, WW and PDZ domain containing 1)
- MAML1 (mastermind like transcriptional coactivator 1)
- MARCHF4 (membrane associated ring-CH-type finger 4)
- MAT1A (methionine adenosyltransferase 1A)
- MCM2 (minichromosome maintenance complex component 2)
- MCPH1 (microcephalin 1)
- MMS22L (MMS22 like, DNA repair protein)
- MRPS30 (mitochondrial ribosomal protein S30)
- MSH2 (mutS homolog 2)
- MTMR8 (myotubularin related protein 8)
- MYO5A (myosin VA)
- NAP1L2 (nucleosome assembly protein 1 like 2)
- NDN (necdin, MAGE family member)
- NEK4 (NIMA related kinase 4)
- NPHP4 (nephrocystin 4)
- NR2F6 (nuclear receptor subfamily 2 group F member 6)
- NUDT12 (nudix hydrolase 12)
- NUDT17 (nudix hydrolase 17)
- NUP58 (nucleoporin 58)
- OR2W3 (olfactory receptor family 2 subfamily W member 3)
- PACS2 (phosphofurin acidic cluster sorting protein 2)
- PGM1 (phosphoglucomutase 1)
- PHKB (phosphorylase kinase regulatory subunit beta)
- PHKG2 (phosphorylase kinase catalytic subunit gamma 2)
- PIEZO1 (piezo type mechanosensitive ion channel component 1 (Er blood group))
- PIGQ (phosphatidylinositol glycan anchor biosynthesis class Q)
- PITX1 (paired like homeodomain 1)
- PLCD1 (phospholipase C delta 1)
- PNKD (PNKD metallo-beta-lactamase domain containing)
- PRR3 (proline rich 3)
- PTPA (protein phosphatase 2 phosphatase activator)
- RABGEF1 (RAB guanine nucleotide exchange factor 1)
- RABL3 (RAB, member of RAS oncogene family like 3)
- RBM10 (RNA binding motif protein 10)
- RBM11 (RNA binding motif protein 11)
- RBM26 (RNA binding motif protein 26)
- RIN3 (Ras and Rab interactor 3)
- RING1 (ring finger protein 1)
- RNF10 (ring finger protein 10)
- RPS6KA4 (ribosomal protein S6 kinase A4)
- RPUSD1 (RNA pseudouridine synthase domain containing 1)
- RTTN (rotatin)
- SBNO2 (strawberry notch homolog 2)
- SEC31A (SEC31 homolog A, COPII component)
- SELENOH (selenoprotein H)
- SHC2 (SHC adaptor protein 2)
- SHOX2 (SHOX homeobox 2)
- SLC38A4 (solute carrier family 38 member 4)
- SLC4A2 (solute carrier family 4 member 2)
- SMO (smoothened, frizzled class receptor)
- SNIP1 (Smad nuclear interacting protein 1)
- SRRT (serrate, RNA effector molecule)
- STARD8 (StAR related lipid transfer domain containing 8)
- SYVN1 (synoviolin 1)
- THSD7A (thrombospondin type 1 domain containing 7A)
- TMC6 (transmembrane channel like 6)
- TOMM6 (translocase of outer mitochondrial membrane 6)
- TPP1 (tripeptidyl peptidase 1)
- TRIOBP (TRIO and F-actin binding protein)
- TSC2 (TSC complex subunit 2)
- UAP1 (UDP-N-acetylglucosamine pyrophosphorylase 1)
- UBE3D (ubiquitin protein ligase E3D)
- ULK1 (unc-51 like autophagy activating kinase 1)
- USP13 (ubiquitin specific peptidase 13)
- USP8 (ubiquitin specific peptidase 8)
- VASH1 (vasohibin 1)
- VIPAS39 (VPS33B interacting protein, apical-basolateral polarity regulator, spe-39 homolog)
- VPS18 (VPS18 core subunit of CORVET and HOPS complexes)
- YTHDC2 (YTH N6-methyladenosine RNA binding protein C2)
- ZBTB47 (zinc finger and BTB domain containing 47)
- ZC3H12B (zinc finger CCCH-type containing 12B)
- ZFHX4 (zinc finger homeobox 4)
- ZFP28 (ZFP28 zinc finger protein)
- ZNF22 (zinc finger protein 22)
- ZNF260 (zinc finger protein 260)
- ZNF318 (zinc finger protein 318)
- ZSCAN18 (zinc finger and SCAN domain containing 18)

Set: A-427
